Organism: Drosophila melanogaster
Source: FlyBase gene groups

Members (2):
- ClpP (Caseinolytic protease proteolytic subunit)
- ClpX (Caseinolytic protease chaperone subunit)

Gene group: Mitochondrial clpxp complex (CLPXP)
Identifier: FBgg0002017
